# Tietz syndrome

Organism: Homo sapiens
Source: Rat Genome Database disease ontology annotations
Evidence codes: EXP inferred from experiment; IAGP association of genotype and phenotype; ISS sequence or structural similarity

A syndrome that is characterized by congenital profound bilateral sensorineural hearing loss and generalized albino-like hypopigmentation of skin, eyes and hair that has material basis in mutation in the MITF gene on chromosome 3p13.

Genes annotated directly (1):
- MITF (melanocyte inducing transcription factor): EXP from CTD; IAGP from ClinVar; IAGP from OMIM; 14 more

Identifier: DOID:0090002
Synonyms: albinism and complete nerve deafness; albinism-deafness of Tietz; hypopigmentation-deafness of Tietz; TADS; Tietz albinism-deafness syndrome
Parent terms: is a oculocutaneous albinism; is a autosomal dominant disease; is a syndrome; is a Deafness
